CL-425659
Homo sapiens, Probes & Drugs

Targets (6):
- HSD17B10 (hydroxysteroid 17-beta dehydrogenase 10): biochemical pActivity 4.45
- CASP7 (caspase 7): biochemical pActivity 4.7
- NPC1 (NPC intracellular cholesterol transporter 1): biochemical pActivity 5.1
- CASP1 (caspase 1): biochemical pActivity 4.7
- PTPN11 (protein tyrosine phosphatase non-receptor type 11): biochemical pActivity 5.65
- HPGD (15-hydroxyprostaglandin dehydrogenase): biochemical pActivity 4.55
